Disease: autosomal dominant intellectual developmental disorder 52
Species: Danio rerio
Database: Alliance of Genome Resources disease annotations
Description: An autosomal dominant intellectual developmental disorder that has material basis in heterozygous mutation in the ASH1L gene on chromosome 1q22.
Identifier: DOID:0080231
Synonyms: ASH1L-RELATED CONDITION; ASH1L-RELATED DISORDER; ASH1L-RELATED NEURODEVELOPMENTAL DISORDERS; autosomal dominant mental retardation 52; INTELLECTUAL DISABILITY, AUTOSOMAL DOMINANT 52; MRD52
Parent terms: is a autosomal dominant intellectual developmental disorder
Evidence codes: IEA electronic annotation

Associated genes (1):
- ash1l (ASH1 like histone lysine methyltransferase): implicated via orthology, IEA based on ASH1L (Hsa)
